# protein complex oligomerization

Organism: Homo sapiens
Source: Gene Ontology annotations
Aspect: biological process
Evidence codes: EXP inferred from experiment; IDA direct assay; IEA electronic annotation; IMP mutant phenotype; IPI physical interaction; ISS sequence or structural similarity

The process of creating protein oligomers, compounds composed of a small number, usually between three and ten, of component monomers; protein oligomers may be composed of different or identical monomers. Oligomers may be formed by the polymerization of a number of monomers or the depolymerization of a large protein polymer.

Genes annotated directly (22):
- ADCY8 (adenylate cyclase 8): involved in, ISS
- BEST1 (bestrophin 1): involved in, IDA PMID:26200502
- BLM (BLM RecQ like helicase): involved in, IDA PMID:28228481
- BOK (BCL2 family apoptosis regulator BOK): involved in, ISS; IEA
- CD247 (CD247 molecule): involved in, EXP PMID:14967045; EXP (has input CD247) PMID:14967045; IPI with CD247 PMID:14967045
- CLDN1 (claudin 1): involved in, IDA PMID:23704991
- DNM1L (dynamin 1L): involved in, IMP PMID:27145208
- HGSNAT (heparan-alpha-glucosaminide N-acetyltransferase): involved in, IDA PMID:20650889
- IFIH1 (interferon induced with helicase C domain 1): acts upstream of or within, IDA PMID:28031478 | involved in, IEA
- MCU (mitochondrial calcium uniporter): involved in, IDA PMID:21685886
- NOL3 (nucleolar protein 3): involved in, IDA PMID:10196175
- OAS1 (2'-5'-oligoadenylate synthetase 1): involved in, IDA PMID:11682059
- OPA1 (OPA1 mitochondrial dynamin like GTPase): involved in, IDA PMID:20185555
- SLC31A1 (solute carrier family 31 member 1): involved in, IDA PMID:15326162
- SLC9A1 (solute carrier family 9 member A1): involved in, ISS
- SNUPN (snurportin 1): involved in, IMP PMID:38413582
- STING1 (stimulator of interferon response cGAMP interactor 1): acts upstream of, IDA PMID:35388221 | involved in, IDA PMID:30842659
- STOML2 (stomatin like 2): involved in, IDA PMID:17121834
- TMEM70 (transmembrane protein 70): involved in, IDA PMID:24576557
- WDCP (WD repeat and coiled coil containing): involved in, IDA PMID:25469238
- ZC3H12A (zinc finger CCCH-type containing 12A): involved in, IDA PMID:22055188; IDA PMID:23355615
- ZNHIT6 (zinc finger HIT-type containing 6): involved in, IMP PMID:17636026

Genes annotated directly: involved in, IEA (5):
- HSCB (HscB mitochondrial iron-sulfur cluster cochaperone)
- MAT1A (methionine adenosyltransferase 1A)
- SYT1 (synaptotagmin 1)
- MAT2A (methionine adenosyltransferase 2A)
- KCNA5 (potassium voltage-gated channel subfamily A member 5)

Further genes annotated to more specific terms (249):
CARD8, ACOT13, MS4A1, RRM2, GRIA3, STEAP4, CHMP2A, KCTD17, STK4, PEX5, MOSPD2, P2RX3, KCTD3, KCNS2, MLKL, APIP, CALHM3, RNF112, EVL, NLRP3, RBMX, APPL2, PRPS1, MCOLN1, RNF135,
OXA1L, ALDH1A3, UPB1, P2RX7, ARC, KCNB1, ALDH9A1, KCNA6, SYCP1, KCNN4, OSBPL2, VASP, NME3, COMP, KCNG2, TP53BP1, GSDMD, PKD2, KCTD14, ITPR3, TRPM1, DEFA5, ACACB, TDO2, SAMD1,
KCTD16, KCND1, KCND3, RS1, ATL1, KCTD9, PNPT1, TMEM120A, PKD2L1, TRIM72, PRF1, ALS2, KCNS3, GLS, TRPM7, UGDH, SLC22A1, APP, FARSA, ATL3, CTH, SLC22A6, ZBTB1, PYCARD, UBB,
BASP1, BCL10, DNM1, FKRP, ELAVL1, HSD17B10, TRPV1, SHKBP1, KCNJ12, KCNA2, KCTD5, SHMT1, TRPV5, KCNG1, KCNC4, RYR3, KCNT1, RIPK2, TP53, CRTC1, ALDH1A2, SGTB, KCNG4, HPRT1, MPP2,
PXDN, BEND3, CDADC1, ATL2, KCTD2, JMJD6, ALAD, KCTD12, TK1, CUTC, AQP10, GRIN1, TWNK, NLRC4, ME1, KCTD7, ZNF746, DELE1, KCNS1, KRT1, KCTD4, KCNF1, KCNRG, TMEM120B, G3BP2,
KCND2, KCNA4, MICU1, KCTD8, TRPM4, USP16, MAPT, NME1, ALOX5AP, NINJ1, PKD1, TP63, KCNA3, SPAST, AQP5, KCNV2, EHD3, KCNA1, PRNP, KCNB2, VSTM5, TSPYL5, MIF, LRRC8A, TRPM2,
ICAM5, CBR4, CRTC2, PRPS2, FIGNL1, CD74, CRTC3, KCTD13, KCTD18, SLC1A5, LRRC8D, GRIN2B, TRPM3, EHD1, HOMER1, GLRA3, SOD2, GOLGA2, FUS, HCN1, B2M, CBY1, ITLN1, KRT10, RRM1,
KCNA7, PDCD6IP, CEP57, MAVS, HLA-G, FARSB, SLC1A2, SIGMAR1, KCNC2, C9, KCTD21, SCARA5, TNFAIP1, KCNG3, SHMT2, KIF25, IKZF4, GNMT, KCNC1, TRPM6, ZNF777, TP73, TGM2, CPSF7, NUDT21,
NME4, POLQ, CLYBL, HLA-DRB1, IAPP, AQP4, TIFA, YME1L1, KCTD15, PRND, AQP11, CARD9, PALB2, EHD4, AQP2, ERVK-6, KCNJ2, KCNA10, LETM1, SSBP1, CPSF6, SNCA, NACC2, NLRP6, OTOL1,
ALDOA, KCTD6, KCTD1, CARD11, HSD17B8, KCTD10, CRYZ, KCTD19, LRRC8C, NLRP1, CALHM1, ITPR1, SAMHD1, RYR1, GBP5, ACACA, ECT2, KCTD11, KCNV1, KCNC3, TRPA1, THG1L, PEG10, STK3

Identifier: GO:0051259
Synonyms: protein oligomer assembly; protein oligomer formation; protein oligomerization
Parent terms: is a protein-containing complex assembly
Child terms with annotated genes: protein hexamerization (15); protein homooligomerization (209); protein tetramerization (103); protein heterooligomerization (26); protein trimerization (18)
